stem cell development
Macaca mulatta, Gene Ontology annotations

The process whose specific outcome is the progression of the stem cell over time, from its formation to the mature structure. Cell development does not include the steps involved in committing a cell to its specific fate.

Identifier: GO:0048864
Parent terms: is a cell development; part of stem cell differentiation
Child terms with annotated genes: neural crest cell development (29)
Aspect: biological process
Evidence codes: IEA electronic annotation

Genes annotated directly: involved in, IEA (4):
WNT7A, SHH, PTPRC, MSI2

Further genes annotated to more specific terms (29):
- CDC42 (cell division cycle 42)
- CDH2 (cadherin 2)
- CORO1C (coronin 1C)
- EDN1 (endothelin 1)
- EDNRA (endothelin receptor type A)
- ERBB4 (erb-b2 receptor tyrosine kinase 4)
- FN1 (fibronectin 1)
- FOLR1 (folate receptor alpha)
- GFAP (glial fibrillary acidic protein)
- HAND2 (heart and neural crest derivatives expressed 2)
- HTR2B (5-hydroxytryptamine receptor 2B)
- JAG1 (jagged canonical Notch ligand 1)
- KBTBD8 (kelch repeat and BTB domain containing 8)
- KLHL12 (kelch like family member 12)
- NOLC1 (nucleolar and coiled-body phosphoprotein 1)
- NRP1 (neuropilin 1)
- NRP2 (neuropilin 2)
- PHACTR4 (phosphatase and actin regulator 4)
- PHOX2B (paired like homeobox 2B)
- PITX2 (paired like homeodomain 2)
- RADIL (Rap associating with DIL domain)
- SEMA3A (semaphorin 3A)
- SEMA3C (semaphorin 3C)
- SEMA3D (semaphorin 3D)
- SEMA3F (semaphorin 3F)
- SNAI2 (snail family transcriptional repressor 2)
- SOX10 (SRY-box transcription factor 10)
- SOX8 (SRY-box transcription factor 8)
- TCOF1 (treacle ribosome biogenesis factor 1)
